vascular endothelial growth factor receptor 2 binding (GO:0043184)
Homo sapiens, miEAA, GO Annotations indirect mature

microRNAs (309):
hsa-let-7a-3p hsa-let-7a-5p hsa-let-7b-3p hsa-let-7b-5p hsa-let-7c-5p hsa-let-7f-1-3p hsa-miR-1-3p hsa-miR-1-5p hsa-miR-100-3p hsa-miR-101-3p hsa-miR-101-5p hsa-miR-106a-5p hsa-miR-106b-5p hsa-miR-107 hsa-miR-1207-5p hsa-miR-1227-3p hsa-miR-1229-3p hsa-miR-1229-5p hsa-miR-1237-3p hsa-miR-124-3p hsa-miR-1247-3p hsa-miR-1252-3p hsa-miR-125a-3p hsa-miR-125a-5p hsa-miR-125b-5p
hsa-miR-126-3p hsa-miR-126-5p hsa-miR-1273h-5p hsa-miR-1277-5p hsa-miR-128-3p hsa-miR-1293 hsa-miR-1295b-5p hsa-miR-133a-3p hsa-miR-134-5p hsa-miR-140-5p hsa-miR-141-5p hsa-miR-145-5p hsa-miR-147a hsa-miR-148a-3p hsa-miR-148b-3p hsa-miR-149-3p hsa-miR-150-5p hsa-miR-152-3p hsa-miR-15a-5p hsa-miR-15b-5p hsa-miR-16-1-3p hsa-miR-16-5p hsa-miR-17-3p hsa-miR-17-5p hsa-miR-181a-5p
hsa-miR-183-5p hsa-miR-185-5p hsa-miR-186-5p hsa-miR-18a-3p hsa-miR-1912-3p hsa-miR-1915-5p hsa-miR-192-5p hsa-miR-195-5p hsa-miR-197-5p hsa-miR-199a-3p hsa-miR-199a-5p hsa-miR-200b-3p hsa-miR-200c-3p hsa-miR-203a-3p hsa-miR-204-5p hsa-miR-205-3p hsa-miR-205-5p hsa-miR-206 hsa-miR-20a-5p hsa-miR-20b-5p hsa-miR-21-5p hsa-miR-211-5p hsa-miR-219b-3p hsa-miR-222-5p hsa-miR-2276-3p
hsa-miR-24-3p hsa-miR-26a-5p hsa-miR-26b-5p hsa-miR-27a-5p hsa-miR-27b-3p hsa-miR-296-5p hsa-miR-297 hsa-miR-299-3p hsa-miR-29a-3p hsa-miR-29b-3p hsa-miR-29c-3p hsa-miR-300 hsa-miR-302d-3p hsa-miR-302f hsa-miR-3065-3p hsa-miR-30a-3p hsa-miR-30a-5p hsa-miR-30b-3p hsa-miR-30c-1-3p hsa-miR-30c-2-3p hsa-miR-30c-5p hsa-miR-30d-3p hsa-miR-30e-3p hsa-miR-31-5p hsa-miR-3122
hsa-miR-3126-5p hsa-miR-3130-5p hsa-miR-3132 hsa-miR-3144-5p hsa-miR-3160-3p hsa-miR-3163 hsa-miR-3191-3p hsa-miR-3194-3p hsa-miR-32-5p hsa-miR-320a-3p hsa-miR-326 hsa-miR-329-3p hsa-miR-330-3p hsa-miR-330-5p hsa-miR-335-5p hsa-miR-338-3p hsa-miR-34a-5p hsa-miR-34b-3p hsa-miR-34c-5p hsa-miR-361-5p hsa-miR-362-3p hsa-miR-363-5p hsa-miR-3646 hsa-miR-3662 hsa-miR-3664-3p
hsa-miR-3686 hsa-miR-3689a-3p hsa-miR-3689b-3p hsa-miR-3689c hsa-miR-3689d hsa-miR-369-3p hsa-miR-372-3p hsa-miR-373-3p hsa-miR-374a-5p hsa-miR-374b-3p hsa-miR-374b-5p hsa-miR-375-3p hsa-miR-378a-3p hsa-miR-381-3p hsa-miR-383-3p hsa-miR-383-5p hsa-miR-3907 hsa-miR-3913-5p hsa-miR-3918 hsa-miR-3924 hsa-miR-3941 hsa-miR-410-3p hsa-miR-423-3p hsa-miR-424-5p hsa-miR-4252
hsa-miR-4257 hsa-miR-4263 hsa-miR-4267 hsa-miR-4268 hsa-miR-4284 hsa-miR-429 hsa-miR-4297 hsa-miR-4306 hsa-miR-4311 hsa-miR-4433a-3p hsa-miR-4436b-3p hsa-miR-4448 hsa-miR-4482-5p hsa-miR-4483 hsa-miR-4487 hsa-miR-4497 hsa-miR-449a hsa-miR-449b-5p hsa-miR-450a-1-3p hsa-miR-4510 hsa-miR-4512 hsa-miR-451b hsa-miR-4524a-5p hsa-miR-4524b-5p hsa-miR-455-3p
hsa-miR-4632-5p hsa-miR-4644 hsa-miR-4651 hsa-miR-4652-5p hsa-miR-4659a-3p hsa-miR-4659b-3p hsa-miR-4666a-3p hsa-miR-4667-3p hsa-miR-4667-5p hsa-miR-4695-5p hsa-miR-4700-5p hsa-miR-4708-3p hsa-miR-4719 hsa-miR-4728-5p hsa-miR-4735-5p hsa-miR-4761-5p hsa-miR-4763-3p hsa-miR-4768-3p hsa-miR-4772-3p hsa-miR-4778-3p hsa-miR-4789-5p hsa-miR-4793-3p hsa-miR-484 hsa-miR-486-3p hsa-miR-495-3p
hsa-miR-497-5p hsa-miR-503-5p hsa-miR-504-5p hsa-miR-508-5p hsa-miR-511-3p hsa-miR-5186 hsa-miR-5193 hsa-miR-520g-3p hsa-miR-520h hsa-miR-544a hsa-miR-545-3p hsa-miR-550b-2-5p hsa-miR-558 hsa-miR-5581-5p hsa-miR-5585-5p hsa-miR-567 hsa-miR-568 hsa-miR-5682 hsa-miR-5688 hsa-miR-5691 hsa-miR-5692a hsa-miR-5692b hsa-miR-5692c hsa-miR-5693 hsa-miR-5694
hsa-miR-576-5p hsa-miR-583 hsa-miR-598-5p hsa-miR-603 hsa-miR-608 hsa-miR-6089 hsa-miR-6127 hsa-miR-6129 hsa-miR-6130 hsa-miR-6132 hsa-miR-6133 hsa-miR-6134 hsa-miR-637 hsa-miR-646 hsa-miR-6499-3p hsa-miR-6512-3p hsa-miR-6513-5p hsa-miR-6516-5p hsa-miR-660-3p hsa-miR-665 hsa-miR-670-5p hsa-miR-6720-5p hsa-miR-6721-5p hsa-miR-6731-5p hsa-miR-6732-5p
hsa-miR-6735-5p hsa-miR-6736-3p hsa-miR-6740-5p hsa-miR-6745 hsa-miR-6748-5p hsa-miR-6752-5p hsa-miR-6756-5p hsa-miR-6759-5p hsa-miR-6760-5p hsa-miR-6766-5p hsa-miR-6769a-5p hsa-miR-6769b-5p hsa-miR-6779-5p hsa-miR-6780a-5p hsa-miR-6785-5p hsa-miR-6788-5p hsa-miR-6793-5p hsa-miR-6799-5p hsa-miR-6805-3p hsa-miR-6810-5p hsa-miR-6836-5p hsa-miR-6838-5p hsa-miR-6842-5p hsa-miR-6846-3p hsa-miR-6847-5p
hsa-miR-6849-3p hsa-miR-6851-5p hsa-miR-6870-3p hsa-miR-6871-3p hsa-miR-6873-5p hsa-miR-6875-5p hsa-miR-6879-5p hsa-miR-6880-5p hsa-miR-6883-5p hsa-miR-6887-3p hsa-miR-7-1-3p hsa-miR-7-2-3p hsa-miR-7106-5p hsa-miR-7110-5p hsa-miR-7155-5p hsa-miR-718 hsa-miR-766-3p hsa-miR-7703 hsa-miR-7843-5p hsa-miR-7847-3p hsa-miR-7977 hsa-miR-8065 hsa-miR-8085 hsa-miR-8089 hsa-miR-8485
hsa-miR-887-5p hsa-miR-9-5p hsa-miR-92a-3p hsa-miR-92b-3p hsa-miR-93-5p hsa-miR-942-3p hsa-miR-95-5p hsa-miR-98-3p hsa-miR-98-5p
